# Transient receptor potential ion channels (TRP)

Organism: Drosophila melanogaster
Source: FlyBase gene groups

Members (17):
brv1, brv2, brv3, CG42638, iav, nan, nompC, pain, Pkd2, pyx, trp, TrpA1, Trpgamma, trpl, Trpm, Trpml, wtrw

Identifier: FBgg0000358
Parent terms: subgroup of Non-selective cation channel subunits (NSCC)
